Organism: Homo sapiens
Source: ChEA3 tissue library, brain
Content: genes co-expressed with the factor in samples of this tissue

Co-expressed genes (300):
AC023449.2 KRT223P LCE2B DYNLL1P4 CTC-459F4.7 RBMXL3 RP11-281O15.7 FFAR3 PPIHP1 RP11-272L13.4 DYNLT3P1 MT4 RP11-293G6__B.8 QRSL1P3 NPAP1 RP11-548K12.12 MPDZ RP11-386M24.1 ADAM18 CXCL17 CEP170 AC011998.2 DEPDC1B EDEM3 AC024162.2
RP11-598O8.1 BIRC6 RP11-447G11.1 RP11-851M3.1 DHRS9 TAOK1 GYS2 ZNF615 PRKAA1 RP11-243J16.8 METTL15P3 AC005237.2 SMC4 SUMO2P7 RP11-212F11.1 ZNF736 AC005014.5 TRIP12 RP11-195B21.3 KRTAP21-2 TMEM14EP RBSN ALMS1 HMGN2P23 POGZ
SH2D4B QKI ROBO2 RALGAPA1 WDFY3 FAT3 DYNC1H1 AKR1E2 PRDX3 ROBO1 EIF4G2 CUZD1 MAP2 GMPS ST8SIA2 AC010646.3 PUM2 AOX3P BMPR2 KLF1 RP11-420A21.1 PLCG2 IGKV1OR1-1 AC104451.2 KIDINS220
SLCO6A1 SERPINI2 AKT3 KIF1B ABCD3 CSRNP3 SYNE2 UBXN7 PIGK ERICH6B LIFR SERTAD4BP TAS2R40 CEP128 TNKS DOP1A CASD1 RIMBP3 SACS TRAPPC11 FAM169A KLHL24 SLMAP AC000041.8 RAP2A
PTPRS CKAP5 DDX6 SMARCAD1 PCM1 PPIAP1 SMIM21 DDX17 MACF1 CTNND1 MSH6 VPS13C NBEA ZDBF2 CEP70 PGAP1 ZEB2 FAT1 DCHS1 SOS2 TRPC5 UHRF2 AFF4 LSAMP NXF5
CTSLP8 CELF2 RLIM METTL18 SPAG9 FUT9 TOP2B GRIN2B PANX3 TRIM2 UBR5 CHL1 AHCTF1 CLASP2 BCLAF1 ANKRD28 RAPGEF2 GTF2IP4 LRRC7 AC107083.1 FBXO30 CTSG PPP2R5C ZFYVE9 PRPS1P2
GUCY1A2 TANC2 FNBP1L TRAPPC8 ZNF404 CWC22 PCDHGA11 PIKFYVE PCDH9 MED28P1 PANK3 SESN3 CLUHP6 COP1 NLGN4X ARHGAP21 ZMYM2 PDE4D MTMR3 GTF2I HAPSTR1 LRRC8B PHIP MDGA2 CCND2
EIF4B ERBIN ZBTB10 AC114776.1 DGKI CRYGD ATP10B EPHA6 NRSN1 UTRN ZMYM4 SPATA22 RP11-759F5.1 ADGRB3 ANGPTL1 TULP4 STOX2 TMTC2 ZNF704 ABI2 SEL1L VGLL3 RFX3 MCC MATR3
CAMSAP1 SOX5 DENND11 LRP6 PTGES3L-AARSD1 TMEM170B TRPS1 RP11-277P12.6 STAG2 SPIRE1 MIB1 GNG2 GNB4 ZNF300 ADGRL3 TASOR UBR4 ANK2 PDE10A HERC1 NFYA CLEC4A TCF4 SPTLC1 RBM27
XPR1 GRIP1 HCFC2 RP11-420K14.6 SPRED1 ADGRV1 RP11-65E22.2 RP4-673D20.3 PGGT1B ITGAV USP9X WDR47 PPM1E MOB3B GLCE FNDC3A ZFYVE16 OSBPL8 PTAR1 ZBTB33 CNR1 PREX2 MED13 FBXO42 PLXNA4
GRIA1 SATB2 VCAN CEP350 CACNA2D1 DPYSL3 KIF11 MAP3K2 ZNF460 AC005307.3 TMED5 ANKFY1 NBAS RP11-505K9.3 CTNNB1 NF1 FAUP2 CAMSAP2 KDM3B HIPK3 FRYL PTPN11 RP6-149D17.1 FEM1B MSANTD2
RP11-241I20.1 APC RUFY3 ANKRD17 ARHGAP5 NSD3 FAT4 ATP11B MAP10 HMGCS1 SLC8A1 SCN3A CH17-64J14.4 RAD21 AFDN RP11-9M16.3 MTND2P30 TTC3 ARHGEF12 ZC3H11A STRN BLTP1 CUL5 FRY NRIP1

Transcription factor: ZNF354C (zinc finger protein 354C)
